Organism: Mus musculus
Source: miEAA, miRBase Seed family mature

microRNAs (1):
- mmu-miR-504-5p

microRNA set: GACCCUG
